Relations of Homo sapiens DPY19L2P2 in MSigDB transcription factor motif sets, through Pathway Commons

DPY19L2P2 has its expression controlled by MEF2A.